KLHL3 (Homo sapiens): relations recorded in curated interaction databases

KLHL3 interacts with ACTA2 (BioGRID) [PMID 33961781]; AKT1 (BioGRID) [PMID 26435498]; CASP6 (IntAct) [PMID 32814053]; CBX6 (BioGRID) [PMID 33961781]; CEP290 (BioGRID) [PMID 33961781]; CFAP206 (BioGRID) [PMID 25416956]; CLDN8 (BioGRID) [PMID 25831548]; CUL3 (IntAct/BioGRID) [PMID 23387299, 23453970, 23573258, 23576762, 23665031, 23838290 and 11 more]; CUL4A (BioGRID) [PMID 36688959]; DNAJB6 (IntAct) [PMID 32814053]; ELAVL1 (BioGRID) [PMID 19322201]; FBXL17 (BioGRID) [PMID 33961781]; FGFR3 (IntAct) [PMID 32814053]; GNAI1 (HPRD) [PMID 11259487]; GNAO1 (HPRD) [PMID 11259487]; GSN (IntAct) [PMID 32814053]; HRAS (IntAct) [PMID 32814053]; KEAP1 (IntAct/BioGRID) [PMID 25416956, 32296183, 33961781]; KLF11 (IntAct) [PMID 32814053]; KLHL12 (IntAct/BioGRID) [PMID 25416956, 32296183, 33961781]; KLHL17 (BioGRID) [PMID 33961781]; KLHL2 (IntAct/BioGRID) [PMID 28514442, 32296183, 33961781]; KLHL26 (BioGRID) [PMID 33961781]; LAMP2 (IntAct) [PMID 32814053]; MORF4L2 (BioGRID) [PMID 25416956].
KLHL3 interacts with MRPL2 (BioGRID) [PMID 33961781]; NR3C1 (BioGRID) [PMID 31182584]; NUDCD3 (BioGRID) [PMID 33961781]; OPRD1 (HPRD) [PMID 11259487]; PPP3CA (BioGRID) [PMID 30718414]; PRKACA (BioGRID) [PMID 26435498]; PSPN (BioGRID) [PMID 33961781]; PXDNL (BioGRID) [PMID 33961781]; RBX1 (BioGRID) [PMID 23387299, 34878901]; SLC12A3 (BioGRID) [PMID 22406640]; SOX9 (BioGRID) [PMID 33173725]; SQSTM1 (BioGRID) [PMID 26349538]; SYNCRIP (HPRD) [PMID 10734137]; SYT2 (HPRD) [PMID 10734137]; TNFRSF6B (BioGRID) [PMID 33961781]; TNPO2 (IntAct/BioGRID) [PMID 32296183]; UBE2D3 (BioGRID) [PMID 34878901]; WNK1 (BioGRID) [PMID 23387299, 23576762, 23838290, 26286618, 29904119, 32790646]; WNK2 (BioGRID) [PMID 23387299, 23838290]; WNK3 (BioGRID) [PMID 23387299, 23838290, 24641320, 35179207]; WNK4 (IntAct/BioGRID) [PMID 23453970, 23576762, 23665031, 23838290, 23962426, 24641320 and 4 more].
KLHL3 is in a complex with CUL3 (IntAct/CORUM) [PMID 14681455, 23387299, 24959344, 26607111, 29249570, 35580799 and 1 more]; RBX1 (IntAct) [PMID 14681455, 24959344, 26607111, 29249570, 35580799, 37285722]; WNK1 (CORUM) [PMID 23387299]; WNK4 (CORUM) [PMID 23387299].